Gene set: TG(15:0/22:5(4Z,7Z,10Z,13Z,16Z)/20:2n6)
Species: Homo sapiens
Database: Harmonizome dataset HMDB Metabolites of Enzymes
Link: http://www.hmdb.ca/metabolites/HMDB43614
Set type: metabolite
Association: protein-metabolite associations by manual literature curation
Measurement: association by literature curation

Genes (34):
MOGAT2 CPT2 CD36 LPL LIPG DGAT2 LIPF MOGAT3 APOA5 PLB1 MGLL P4HB LIPE APOB PNLIPRP1 SLC27A1 MOGAT1 DGAT1 PNLIPRP2 LIPA PNPLA4 CETP CEL LIPC CPT1B
PNLIP APOC3 MTTP APOE CES1 CPT1A APOA1 APOA4 PNPLA3
